microRNA set: EPC1
Species: Homo sapiens
Database: miEAA, NPInter precursor

microRNAs (5):
hsa-mir-107, hsa-mir-6807, hsa-mir-6838, hsa-mir-98, hsa-mir-24-1
